Transcription factor: HSF5 (heat shock transcription factor 5)
Species: Homo sapiens
Database: DoRothEA, low-confidence levels D and E
Confidence scale: A (highest, curated) to E (lowest, predicted from motifs or co-expression)

Confidence E, positive mode of regulation (55):
CETN1, C9, ANKRD7, C12orf42, SPAG6, SPACA7, DEFB123, BOD1L2, ZPBP, CIMIP4, FSCB, P2RY10, HDGFL1, NIBAN3, PDHA2, FCRL1, AKAP4, ADAM2, CFAP65, CD22, GTSF1L, TEX44, ZPBP2, CYLC1, SYNGR4,
WDR87, SPACA3, SKAP1, CCDC42, DDX4, IL36A, ERICH6, CFAP276, TPD52L3, SPACA1, DNAH8, GK2, SPPL2C, KASH5, FCRL2, BPIFA3, CCDC70, BRDT, DMRTB1, PAX5, DNAI2, ARMC3, TUBA3C, SMCP, KIF2B,
ADAD1, FCRL3, SHCBP1L, ADAM30, FCRLA
